microRNA set: GO0006887 exocytosis
Species: Rattus norvegicus
Database: miEAA, miRWalk GO mature

microRNAs (2):
- rno-miR-128-3p
- rno-miR-146a-5p
